# TEF (TEF transcription factor, PAR bZIP family member)

Organism: Homo sapiens
Source: TFLink, small- and large-scale evidence

Targets (7):
- FBF1 (Fas binding factor 1)
- MYH6 (myosin heavy chain 6)
- ACTA1 (actin alpha 1, skeletal muscle)
- DBP (D-box binding PAR bZIP transcription factor)
- ALB (albumin)
- NPPB (natriuretic peptide B)
- MYH7 (myosin heavy chain 7)
